# gga-miR-1a-2-5p

Organism: Gallus gallus
Source: miRDB v6.0
Method: targets predicted by MirTarget, scored from 50 to 100; a score above 80 is most likely real

Predicted targets, score 80 to 90 (42):
- AHR1A (aryl hydrocarbon receptor 1 alpha)
- ATP6V1C1 (ATPase H+ transporting V1 subunit C1)
- C5orf22 (C5orf22)
- CCDC34 (coiled-coil domain containing 34)
- CDC37L1 (cell division cycle 37 like 1)
- CDCP1 (CUB domain containing protein 1)
- CSMD3 (CUB and Sushi multiple domains 3)
- CUL5 (cullin 5)
- DNAJC10 (DnaJ heat shock protein family (Hsp40) member C10)
- DNTT (DNA nucleotidylexotransferase)
- EHF (ETS homologous factor)
- ENDOG (endonuclease G)
- FGL1A (fibrinogen like 1A)
- GGH (gamma-glutamyl hydrolase)
- HERC1 (HECT and RLD domain containing E3 ubiquitin protein ligase family member 1)
- KDM6A (lysine demethylase 6A)
- KLHL14 (kelch like family member 14)
- MSI2 (musashi RNA binding protein 2)
- MTMR12 (myotubularin related protein 12)
- MYCN (v-myc avian myelocytomatosis viral oncogene neuroblastoma derived homolog)
- NAA50 (N(alpha)-acetyltransferase 50, NatE catalytic subunit)
- NDC80 (NDC80, kinetochore complex component)
- NEK7 (NIMA related kinase 7)
- NEMP2 (nuclear envelope integral membrane protein 2)
- PCNX4 (pecanex 4)
- PHF14 (PHD finger protein 14)
- PLEKHA8 (pleckstrin homology domain containing A8)
- RAB11FIP2 (RAB11 family interacting protein 2)
- RARS2 (arginyl-tRNA synthetase 2, mitochondrial)
- RFNG (RFNG O-fucosylpeptide 3-beta-N-acetylglucosaminyltransferase)
- SDAD1 (SDA1 domain containing 1)
- SLF1 (SMC5-SMC6 complex localization factor 1)
- SLMAP (sarcolemma associated protein)
- SMNDC1 (survival motor neuron domain containing 1)
- SNX16 (sorting nexin 16)
- SPIN1L (spindlin 1 like)
- TAF2 (TATA-box binding protein associated factor 2)
- TANGO2 (transport and golgi organization 2 homolog)
- TBC1D1 (TBC1 domain family member 1)
- TMEM161B (transmembrane protein 161B)
- TMEM231 (transmembrane protein 231)
- ZNF507 (zinc finger protein 507)

Predicted targets, score 90 to 100 (6):
- BICD1 (BICD cargo adaptor 1)
- DAB2IP (DAB2 interacting protein)
- DUOXA2 (dual oxidase maturation factor 2)
- HMGCLL1 (3-hydroxy-3-methylglutaryl-CoA lyase like 1)
- PPIH (peptidylprolyl isomerase H)
- RUNX1T1 (RUNX1 translocation partner 1)

Transcript models since retired from RefSeq, score 80 or more (55):
- XM_004944220
- XM_015274672
- XM_015275249
- XM_015275250
- XM_015275252
- XM_015276045
- XM_015278928
- XM_015278929
- XM_015278930
- XM_015278931
- XM_015278932
- XM_015278933
- XM_015279534
- XM_015282360
- XM_015282770
- XM_015282771
- XM_015282776
- XM_015282793
- XM_015282794
- XM_015284901
- XM_015287913
- XM_015291515
- XM_015293018
- XM_015293019
- XM_015293020
- XM_015293022
- XM_015293023
- XM_015293025
- XM_015293026
- XM_015293027
- XM_015293028
- XM_015293030
- XM_015293032
- XM_015293033
- XM_015293034
- XM_015293035
- XM_015293036
- XM_015293037
- XM_015293038
- XM_015293039
- XM_015296167
- XM_015296168
- XM_015296170
- XM_015296171
- XM_015296172
- XM_015296173
- XM_015296176
- XM_015296177
- XM_015296178
- XM_015296180
- XM_015296182
- XM_015296183
- XM_015296185
- XM_015297556
- XM_015300449
